microRNA set: negative regulation of sprouting angiogenesis (GO:1903671)
Species: Mus musculus
Database: miEAA, GO Annotations indirect mature

microRNAs (63):
- mmu-let-7b-5p
- mmu-let-7e-5p
- mmu-miR-1187
- mmu-miR-1198-5p
- mmu-miR-1247-5p
- mmu-miR-129-5p
- mmu-miR-142a-3p
- mmu-miR-181a-5p
- mmu-miR-181b-5p
- mmu-miR-181c-5p
- mmu-miR-181d-5p
- mmu-miR-1903
- mmu-miR-190a-5p
- mmu-miR-19b-3p
- mmu-miR-200a-3p
- mmu-miR-200b-3p
- mmu-miR-200c-3p
- mmu-miR-21a-5p
- mmu-miR-223-3p
- mmu-miR-24-3p
- mmu-miR-26a-5p
- mmu-miR-297a-5p
- mmu-miR-297b-3p
- mmu-miR-297b-5p
- mmu-miR-297c-5p
- mmu-miR-301b-3p
- mmu-miR-30e-5p
- mmu-miR-329-3p
- mmu-miR-335-3p
- mmu-miR-340-5p
- mmu-miR-362-3p
- mmu-miR-377-3p
- mmu-miR-380-3p
- mmu-miR-3965
- mmu-miR-429-3p
- mmu-miR-449a-5p
- mmu-miR-466a-3p
- mmu-miR-466a-5p
- mmu-miR-466d-3p
- mmu-miR-466d-5p
- mmu-miR-466e-3p
- mmu-miR-466e-5p
- mmu-miR-466f-3p
- mmu-miR-466i-3p
- mmu-miR-466i-5p
- mmu-miR-466k
- mmu-miR-466l-5p
- mmu-miR-466m-3p
- mmu-miR-466n-3p
- mmu-miR-466o-3p
- mmu-miR-466p-5p
- mmu-miR-467f
- mmu-miR-467g
- mmu-miR-511-3p
- mmu-miR-5113
- mmu-miR-5119
- mmu-miR-547-3p
- mmu-miR-590-5p
- mmu-miR-669f-3p
- mmu-miR-669m-3p
- mmu-miR-875-5p
- mmu-miR-881-3p
- mmu-miR-9-5p
